# molecular condensate scaffold activity

Organism: Escherichia coli K-12
Source: Gene Ontology annotations
Aspect: molecular function
Evidence codes: IMP mutant phenotype

Binding and bringing together two or more macromolecules in contact, permitting those molecules to organize as a molecular condensate.

Genes annotated directly (1):
- IF-2: enables, IMP PMID:39975289

Identifier: GO:0140693
Synonyms: phase separation nucleation activity; phase separation nucleator activity
Parent terms: is a protein-macromolecule adaptor activity
